# phosphatase binding

Organism: Caenorhabditis elegans
Source: Gene Ontology annotations
Aspect: molecular function
Evidence codes: IBA biological aspect of ancestor; IPI physical interaction

Binding to a phosphatase.

Genes annotated directly (7):
- cpna-1 (Copine family protein 1): enables, IPI with scpl-1 PMID:23283987
- lst-4 (PX domain-containing protein;Sorting nexin lst-4): enables, IPI with mtm-1 PMID:26240185
- unc-89 (Muscle M-line assembly protein unc-89): enables, IPI with scpl-1 PMID:18337465
- lin-23 (F-box domain-containing protein;F-box/WD repeat-containing protein lin-23): enables, IPI with cdc-25.1 PMID:27871172; IPI with cdc-25.2 PMID:27871172
- mtm-6 (Phosphatidylinositol-3,5-bisphosphate 3-phosphatase MTMR6;phosphatidylinositol-3,5-bisphosphate 3-phosphatase): enables, IPI with mtm-9 PMID:14565969
- mtm-9 (Myotubularin-related protein 9): enables, IPI with mtm-6 PMID:14565969
- cnb-1 (EF-hand domain-containing protein;Protein phosphatase 2B regulatory subunit cnb-1): enables, IBA

Further genes annotated to more specific terms (23):
- rsa-1 (Serine/threonine-protein phosphatase 2A regulatory subunit rsa-1)
- smg-5 (PIN domain-containing protein)
- B0464.9 (putative protein phosphatase methylesterase 1)
- bar-1 (Beta-catenin/armadillo-related protein 1)
- lem-4 (Ankyrin repeat and LEM domain-containing protein 2 homolog)
- arrd-17 (Arrestin domain-containing protein 17)
- rpm-1 (E3 ubiquitin-protein ligase rpm-1)
- H18N23.2 (Protein phosphatase 1 regulatory subunit)
- saps-1 (Serine/threonine-protein phosphatase 6 regulatory subunit)
- C07H6.2 (E3 ubiquitin-protein ligase PPP1R11)
- mei-1 (Meiotic spindle formation protein mei-1)
- fem-3 (Sex-determination protein fem-3)
- hsp-90 (Heat shock protein 90)
- rcan-1 (Calcipressin-like protein)
- fem-1 (Sex-determining protein fem-1)
- hmp-2 (Armadillo/beta-catenin-like repeat protein;Beta-catenin-like protein hmp-2)
- lab-1 (Long arms of the bivalent protein 1)
- T01D1.3 (BPTI/Kunitz inhibitor domain-containing protein)
- K10H10.7 (Protein phosphatase 1 regulatory subunit 11)
- ZK945.8 (PPP1R11/YPI1 family protein)
- wrm-1 (Armadillo repeat-containing protein wrm-1)
- smg-2 (Regulator of nonsense transcripts 1)
- CC8.2 (Protein phosphatase 1 regulatory subunit)

Identifier: GO:0019902
Parent terms: is a enzyme binding
Child terms with annotated genes: protein phosphatase binding (24)
